lysosomal transport (GO:0007041)
Danio rerio, FishEnrichr library GO Biological Process GeneRIF Predicted zscore

Set type: genes predicted for the term from their co-expression with genes already linked to it

Genes (98):
sall4, alcamb, nsmaf, aspm, sae1, sass6, epcam, cad, elavl1a, rbpja, cdx4, thraa, esco2, lft1, ippk, snai1a, dvl2, her1, cyp11a1.1, fbl, fgfr1a, gspt1l, panx1a, rap1aa, ccnb1,
nucleolin, sox32, selenoh, ssrp1a, ror2, krt8, ctnna1, wee1, rarab, heatr1, llgl1, pard6gb, msgn1, dkk1b, hes3, cers2b, ahctf1, jmjd6, cyp2aa9, csad, mthfd1b, lft2, utp25, ripply1, tdgf1,
ctcf, slc16a3b, pak4, mid1ip1l, ncaph, ifi30a, gata6, cnp, hells, micall2a, gar1, plk1, ruvbl1, meox1, anln, dtl, nolc1, uhrf1, hcfc1a, tjp3, mecp2, dpy30, unga, lnx2b, fgf3,
tnpo2a, hspb1, metap2b, cxadr, cdh1, vangl2, efnb2b, ruvbl2, ncapd2, caprin2, cdt1, nog1, ctsba, ccnb2, pip5k1aa, urb2, arf1, sox19b, wnt8a, racgap1, prpf8, cdk2, mkks
